# uridine kinase activity (GO:0004849)

Organism: Danio rerio
Source: FishEnrichr library GO Molecular Function 2018
Set type: genes annotated to a Gene Ontology molecular function

Genes (9):
mibp, mibp2, nmrk1, si:ch211-243j20, uck2a, uck2b, uckl1a, uckl1b, uprt
